# Anal Squamous Cell Carcinoma

Organism: Homo sapiens
Source: Harmonizome dataset DisGeNET Gene-Disease Associations
Set type: disease
Association: gene-disease associations curated from genetic association studies
Measurement: genetic association by data aggregation from genome-wide association and other genetic association studies

An anal carcinoma that arises near the squamocolumnar junction. (Human Disease Ontology, DOID_5525)

Genes (38):
AGRP, AKT1, APC, ARID1A, ARTN, BRAF, CASP8, CD274, CDKN2A, CEACAM3, CEACAM5, CEACAM7, DCC, EGFR, FOXP3, HRAS, IDO1, IGF1R, IGF2, IL18, INSRR, KMT2D, KRAS, MACROH2A2, MDM2,
NRAS, PDCD1, PIK3CA, PIK3CB, PIK3CD, PIK3CG, PLK3, PPP1R2C, PSG2, PTEN, SMUG1, STAT3, TP53

Link: https://www.disgenet.org/browser/0/1/0/C1412036
